mitochondrial mRNA polyadenylation
Mus musculus, Gene Ontology annotations

The enzymatic addition of a sequence of 40-60 adenylyl residues at the 3' end of a eukaryotic mitochondrial mRNA primary transcript. Mitochondria contain both stabilizing and destabilizing poly(A) tails.

Identifier: GO:0097222
Parent terms: is a mitochondrial RNA processing
Aspect: biological process
Evidence codes: IEA electronic annotation; ISO sequence orthology; ISS sequence or structural similarity

Genes annotated directly (4):
- Slirp (SRA stem-loop interacting RNA binding protein): involved in, IEA; ISO
- Pnpt1 (polyribonucleotide nucleotidyltransferase 1): involved in, ISS; IEA; ISO
- Lrpprc (leucine-rich PPR-motif containing): involved in, IEA; ISO
- Mtpap (mitochondrial poly(A) polymerase): involved in, IEA; ISO
